chloride ion homeostasis
Sus scrofa, Gene Ontology annotations

Any process involved in the maintenance of an internal steady state of chloride ions within an organism or cell.

Identifier: GO:0055064
Parent terms: is a monoatomic anion homeostasis; is a inorganic ion homeostasis
Child terms with annotated genes: intracellular chloride ion homeostasis (3)
Aspect: biological process
Evidence codes: IEA electronic annotation

Genes annotated directly (2):
- CA12 (carbonic anhydrase 12): involved in, IEA
- KCNQ1 (potassium voltage-gated channel subfamily Q member 1): involved in, IEA

Further genes annotated to more specific terms (2):
WNK4, SLC12A5
